# regulation of dopamine uptake involved in synaptic transmission

Organism: Danio rerio
Source: Gene Ontology annotations
Aspect: biological process
Evidence codes: ISS sequence or structural similarity

Any process that modulates the frequency, rate or extent of the directed movement of the catecholamine neurotransmitter dopamine into a cell.

Genes annotated directly (1):
- gdnfa (glial cell derived neurotrophic factor a): involved in, ISS

Identifier: GO:0051584
Synonyms: regulation of dopamine import involved in synaptic transmission
Parent terms: is a regulation of neurotransmitter uptake
Regulates: regulates dopamine uptake involved in synaptic transmission
